Organism: Mus musculus
Source: miEAA, GO Annotations indirect mature

microRNAs (1):
mmu-miR-136-5p

microRNA set: cellular detoxification of aldehyde (GO:0110095)
